# AKR7A2

Organism: Homo sapiens
Source: Harmonizome dataset Pathway Commons Protein-Protein Interactions
Set type: interacting protein
Association: protein-protein associations from low-throughput or high-throughput protein-protein interaction data
Measurement: association by data aggregation

aldo-keto reductase family 7, member A2 (aflatoxin aldehyde reductase). The protein encoded by this gene belongs to the aldo/keto reductase (AKR) superfamily and AKR7 family, which are involved in the detoxification of aldehydes and ketones. The AKR7 family consists of 3 genes that are present in a cluster on the p arm of chromosome 1. This protein, thought to be localized in the golgi, catalyzes the NADPH-dependent reduction of succinic semialdehyde to the endogenous neuromodulator, gamma-hydroxybutyrate. It may also function as a detoxication enzyme in the reduction of aflatoxin B1 and 2-carboxybenzaldehyde. [provided by RefSeq, Oct 2011] (NCBI Entrez Gene Database, 8574)

Genes (620):
PSMA1, RPS21, TFAM, H1-10, SRM, CBL, RPS20, RFC4, CPSF7, PRDX6, PDCD10, PCBP2, RPS18, NDUFS1, SRI, DDOST, RPS7, VDAC1, STIP1, ITGA5, SNRPD1, RCC1, SDHB, CCT3, EIF2S1,
RPL3, ALDOA, PARP1, RPL10, HSPA5, DDX5, EIF4G2, GAPDH, PSMD9, HIP1, RPL6, RPL13A, EIF3K, EIF4A3, RPL4, RAB1A, MACROD1, TRIM28, PHB2, IGF2BP2, HP1BP3, CNBP, TNPO1, PSMB1, SMARCA4,
SDHA, RPS27, CAPRIN1, RPL12, RPL23, MYL6, ELAVL1, RPS5, RPSA, RPL30, PSMD2, PDHA1, IGF2BP1, BOLA2, SEPTIN7, PITPNB, CCT5, MACF1, STX7, PHACTR4, RPL17, LMNA, ILF3, MATR3, AIMP2,
XRCC6, ZYX, H3-4, RPA1, FERMT3, PFKL, HSPA8, RBM4, FLNC, AP2S1, PTPN23, CHMP4B, EIF3C, HNRNPM, RANBP1, SCRIB, PRDX2, RBMX, EPB41L2, SCAP, PES1, HSP90AA1, KPNA2, BLVRB, PSMD13,
RBM3, PSMA4, MAP4, TCP1, SRP14, MARS1, MYH14, EPRS1, DBN1, CDC42, ARF5, NUP155, ACTR3, GP1BB, PFN1, COPA, ACTC1, VCL, TOP1, RPS23, PPA1, HNRNPAB, MYBBP1A, S100A9, RPL10A,
TYMS, VASP, GBE1, ETF1, PFDN2, CD2AP, BUB3, EFTUD2, CAPNS1, SARS1, HNRNPH3, RPL35, CLINT1, TOP2A, SNX3, EEF1D, MX1, FSCN1, IQGAP2, LDHA, ESYT1, PSMC6, EMD, ADAMTSL4, SEPTIN11,
RCC2, CAPZA1, HNRNPU, RPN1, HLA-A, SNRNP200, PPP1CB, VPS4B, KRT2, ACTB, HBA2, EPN1, RAVER1, ATP5F1C, HSD17B10, RPL18A, HMGB2, IST1, FN1, PRDX1, HNRNPR, ARCN1, GET3, PFKM, LSM3,
CBX3, DDX39B, VAMP8, MYL12B, BYSL, TOMM34, NUCLEOLIN, SFPQ, MCM7, EIF4E, H1-4, SF1, RSL1D1, CRKL, H2BC13, AARS1, TIAL1, CSNK2B, SERPINH1, HSP90AB1, DRG1, YWHAE, RPLP0, RPL11, ALYREF,
AKR7A3, VDAC2, GSTK1, TXN, RPS15A, KRT9, ARL2, YBX1, FLNA, ATP5ME, RAB5A, EEF2, RPL31, UBAP2L, RHOC, DOCK1, SPTBN1, RPS3A, RPL19, FASN, RAN, RAB5B, PRKDC, DDX3X, HNRNPH1,
RAP2B, H4C6, HLA-B, CD9, MRPS23, SEPTIN9, ANXA4, DNMT1, RAB35, PPID, TUBB4B, PCBP1, PIN1, ANXA6, FARSB, ATP5F1A, LYPLA1, MEMO1, DOCK5, EIF4G1, RPL7, CDC42BPB, PPIL1, SSRP1, CSNK1A1,
MYO18A, ILF2, PAICS, PIK3R2, MTHFD1, HNRNPL, KRT8, CDK1, IPO7, RPL7A, IPO5, NUDC, VARS1, CCT7, CAND1, PPIA, RPL5, NUP93, EIF3D, NOP56, KIF5A, DYNC1H1, CCT4, AP3S1, SRP68,
TUBB6, LIMS1, TTLL12, SRSF6, CYCS, RPL32, ATP5F1B, RPL38, FUBP3, PMVK, NAP1L4, TMPO, ADD1, KHSRP, SDCBP, ACP1, RPS28, ACTR1A, ANXA7, CHD4, KIF2C, TARDBP, KRT19, KIDINS220, DDX1,
SEPTIN2, MDN1, LYPLA2, APOE, RPL22, APRT, NUDT21, TBC1D15, RPL15, HMGA1, DHX15, LMNB1, PSMC5, STAT5B, YARS1, HSPB1, KRT16, NAPA, TARS1, HADHA, EPS15, LARP1, ACTG1, MRTO4, NUP210,
CFL1, EIF3I, PFKP, RUVBL2, FKBP4, ALDH18A1, NAA15, UCK2, NACA, HK2, ANXA11, DECR1, AP1B1, MRPL19, PRMT5, DDX21, CTSH, RAC2, PRRC2C, VCAM1, CHMP2A, NUP214, NQO1, TPR, SLC25A5,
LONP1, HBE1, FBL, PTPN11, MCM4, MCM5, PYCR1, AP2M1, MYL12A, RAB5C, EZR, CCAR1, ANXA1, RPS3, DDX42, LRRC59, RAB8A, COASY, RAC1, IARS1, MSN, S100A8, ARF1, HNRNPA0, NRF1,
RAP1B, FUS, ATXN2L, XRCC5, DARS1, PIP, RPL21, SNRPD3, TUFM, IGHG1, HNRNPA1, NUP188, MYH9, SRP9, PCMT1, COPB1, GNAI3, UPF1, STMN1, PSMD3, S100A7, EIF4H, CCT2, SND1, MTREX,
CNOT1, RAB7A, DNAJC7, DNM2, VSNL1, RPS26, SEC31A, SAR1B, TUBB, GMPS, ACTN1, PSMD12, AK2, SRP72, MAPRE1, SLK, PTGES3, SNRPF, SLIRP, TCERG1, PSMB2, CLIC1, EDC4, INPPL1, HNRNPK,
ARF4, NDUFA2, YWHAB, VAPA, CAPN1, SMARCA5, PHGDH, ABCE1, TAGLN2, G3BP1, SORBS1, RBM14, PLA2G4A, AP2A2, ITSN2, CSE1L, SNX2, MYC, RAB10, ANKHD1, VPS35, ACO2, PPP1CC, DAZAP1, GTF2B,
HBZ, DDX18, FUBP1, HIP1R, COPZ1, ERLIN1, MYO1D, VCP, DHX30, YTHDF2, GALK1, ACSM3, ACTN4, GART, APOL2, UBL5, PTBP1, SYK, AP2A1, GCN1, CST4, SF3B3, F2, XPO1, XPO5,
MBNL1, ACTR2, IMMT, HNRNPA2B1, GLRX3, EPS15L1, WASF2, RPS6, PDCD6IP, PNP, RPS13, PDCD6, PSMD11, KIF5B, UBC, CCT6A, DHX16, PPP2R1A, EEF1B2, COPG2, RPL13, EIF3L, KPNB1, ACAT1, NONO,
PGAM5, RPS14, UBE2NL, EPB41, HSPA9, ANP32B, LARS1, CLTA, MAPK1, MIF, CCT8, RPS24, IQGAP1, EBNA1BP2, MARCKS, HBG2, ESD, GANAB, RPS4X, SRSF1, DIAPH1, NAA38, SLC2A1, EIF3A, PABPC1,
FLOT1, NTPCR, RPL23A, PLEC, TTC9C, RAB11A, GNB1L, TRAP1, GSTP1, VTA1, PHB1, SART3, RPL18, KRT6A, SNRNP70, HSPE1, PPIH, WDR36, ANKRD17, DDX6, PCM1, STOM, PSMA7, EIF3E, UTP18,
HNRNPA3, PABPC4, SYNCRIP, PICALM, LGALS1, CAPZB, NDUFS3, FLNB, HSPD1, GRB2, RPS2, HNRNPD, PPP1CA, CAD, RARS1, PI4KA, MRPL43, SPTAN1, MACROH2A1, UBE2M, YES1, PRMT1, SEC24C, PRPF3, MAX,
TRIM63, MCM2, CIRBP, VIM, PHF5A, PSME3, RPS9, CTSD, HNRNPC, CORO1C, STON2, DDX17, RACK1, SMCHD1, SNRPD2, PPT1, QKI, U2AF2, HBG1, BZW1, GOLGA7, CHCHD3, RPL26, CLTC, YWHAZ,
CACYBP, PUM1, PAFAH1B3, HSPA1B, UBR4, ATAD3A, ARPC3, ITGA4, NSUN2, QARS, LRPPRC, HEATR1, PRPF8, IGF2R, AFDN, RPS19, HNRNPDL, MYL6B, SRSF9, RPS11

Link: http://www.ncbi.nlm.nih.gov/gene/8574
